Gene list: mtmr3
Organism: Homo sapiens
Source: Harmonizome dataset GeneRIF Biological Term Annotations
Set type: biological term
Association: gene-biological term associations from literature-supported statements describing functions of genes
Measurement: association by literature curation
myotubularin related protein 3. This gene encodes a member of the myotubularin dual specificity protein phosphatase gene family. The encoded protein is structurally similar to myotubularin but in addition contains a FYVE domain and an N-terminal PH-GRAM domain. The protein can self-associate and also form heteromers with another myotubularin related protein. The protein binds to phosphoinositide lipids through the PH-GRAM domain, and can hydrolyze phosphatidylinositol(3)-phosphate and phosphatidylinositol(3,5)-biphosphate in vitro. The encoded protein has been observed to have a perinuclear, possibly membrane-bound, distribution in cells, but it has also been found free in the cytoplasm. Multiple transcript variants encoding different isoforms have been found for this gene. [provided by RefSeq, Jul 2008] (NCBI Entrez Gene Database, 8897)

Genes (5):
- MTMR3 (myotubularin related protein 3)
- PIKFYVE (phosphoinositide kinase, FYVE-type zinc finger containing)
- RAC1 (Rac family small GTPase 1)
- MTM1 (myotubularin 1)
- MTMR2 (myotubularin related protein 2)
